Therapeutic Target Database, clinical trial target

Drugs by highest clinical status
Phase 2: CX2009

Function: Promotes T-cell activation and proliferation via its interactions with CD6. Contributes to the formation and maturation of the immunological synapse via its interactions with CD6. Mediates homotypic interactions with cells that express ALCAM. Required for normal hematopoietic stem cell engraftment in the bone marrow. Mediates attachment of dendritic cells onto endothelial cells via homotypic interaction. Inhibits endothelial cell migration and promotes endothelial tube formation via homotypic interactions. Required for normal organization of the lymph vessel network. Required for normal hematopoietic stem cell engraftment in the bone marrow. Plays a role in hematopoiesis; required for normal numbers of hematopoietic stem cells in bone marrow. Promotes in vitro osteoblast proliferation and differentiation. Promotes neurite extension, axon growth and axon guidance; axons grow preferentially on surfaces that contain ALCAM. Mediates outgrowth and pathfinding for retinal ganglion cell axons. Cell adhesion molecule that mediates both heterotypic cell-cell contacts via its interaction with CD6, as well as homotypic cell-cell contacts.
Class: Basigin protein
Synonyms: MEMD; CD166 antigen; CD166; Activated leukocyte cell adhesion molecule
Gene: ALCAM
Target: Activated leukocyte cell adhesionmolecule (ALCAM)
